Organism: Homo sapiens
Source: Harmonizome dataset DGIdb Drug Targets 2026
Set type: drug
Association: protein-drug associations by data aggregation and curation
Measurement: association by data aggregation

Genes (12):
- ALDH2 (aldehyde dehydrogenase 2 family member)
- GSTM1 (glutathione S-transferase mu 1)
- NPR1 (natriuretic peptide receptor 1)
- UGCG (UDP-glucose ceramide glucosyltransferase)
- GUCY1A1 (guanylate cyclase 1 soluble subunit alpha 1)
- GUCY1B1 (guanylate cyclase 1 soluble subunit beta 1)
- GUCY1A2 (guanylate cyclase 1 soluble subunit alpha 2)
- MAPK3 (mitogen-activated protein kinase 3)
- HRAS (HRas proto-oncogene, GTPase)
- G6PD (glucose-6-phosphate dehydrogenase)
- HIF1A (hypoxia inducible factor 1 subunit alpha)
- EGFR (epidermal growth factor receptor)

Gene set: NITROGLYCERIN
A nitroglycerol that is glycerol in which the hydrogen atoms of all three hydroxy groups are replaced by nitro groups. It acts as a prodrug, releasing nitric oxide to open blood vessels and so alleviate heart pain. (Chemical Entities of Biological Interest Ontology, CHEBI_28787)
Link: https://dgidb.org/results?searchType=drug&searchTerms=NITROGLYCERIN
